EPHB3
Homo sapiens, miEAA, miRTarBase mature

microRNAs (10):
- hsa-miR-3191-5p
- hsa-miR-326
- hsa-miR-330-5p
- hsa-miR-342-3p
- hsa-miR-377-3p
- hsa-miR-518c-5p
- hsa-miR-603
- hsa-miR-6764-3p
- hsa-miR-6824-3p
- hsa-miR-8485
